Organism: Homo sapiens
Source: GTRD 20.06 (part 3 of 4)
Method: at least one ChIP-seq meta-cluster of the factor in the promoter, -1000 to +100 bp from the transcription start site

Bound genes, continued:
ZFP90, VPS13B-DT, DGKD, ENSG00000228801, NR2C2, KLHL24, S100A3, BMP7, ABCA2, ARHGAP26, PCDH1, SLC7A6OS, AL109945.1, ANKRD42, SACK1B, SCLY, SNHG31, ATAD5, AC010504.1, TSNAX-DT, MARCHF6-DT, AC134772.1, CYTIP, PPP2R5A, ENSG00000261423,
CRYL1, ZNF227, SNHG1, ZNF8-DT, LST1, SIRT6, AC010761.2, MCMBP, RNASEK, CROT, SLC2A9-AS1, ENSG00000277142, AL590714.1, PRICKLE3, NMB, RBBP8, TCEANC, ENSG00000250770, ZNF621, ZNF827, RNF141, KDM5A, SRPK1, HEXA, ZNF770,
HAUS5, ZNF639, GANAB, LOC124900637, FRMD4B, ADAT3, CRADD, CHD9NB, C8orf44, TOE1, GALM, ENSG00000237436, MAGOH, AC007250.1, DCTN2, MGST3, RNF146, KLHL28, ENSG00000261884, GOLM2, CDAN1, ANKRD12, ENSG00000272525, ENSG00000271727, RIBC1,
GPATCH3, ENSG00000139323, PPP1R1A, RPL12, BTG3-AS1, MICU1, WASF1, TZMP1, HEATR5A, DCAF7, STARD5, NPHP3, NAA35, RUSC2, ENSG00000253865, EFHC1, NR1H2, EPB41, GDE1, MEPCE, NUBP2, RPL37A, TMTC2, BAX, USP35,
COPS8-DT, LRP2BP, TMEM150B, EFTUD2, CFAP69, ENSG00000280277, VPS29, RPS10P5, SLC25A40, RRAS2, SPECC1, PLIN3, PAK1, SLC25A21, PGK1, XRRA1, ENSG00000249996, RPL7L1, FEM1B, NEK6, ENSG00000276185, HECTD3, ID2, AC005280.1, TMEM184A,
INTS6-AS1, EHBP1, GCHFR, SUMF2, ALDH1A3, IGF2BP2-AS1, ICAM5, DHX38, MRPL58, MAN2A2, ENSG00000263212, APOL1, MED15, ENSG00000216621, ISLR2, ZNF236, LOC124900275, HEBP1, ENSG00000253695, FBF1, ENSG00000246250, IFITM9P, MIR4659B, EPHB4, TRAF3IP3,
RRM1, KCTD20, PANK2, TICAM1, CRKL, ENSG00000226864, NUP42, RPP38, ENSG00000271741, CCDC28A-AS1, OTUD1, MIF4GD-DT, ALPP, PARG, KDM5C, ENSG00000271040, THAP7, ELL2, CLK4, CD82, CPNE1, ALDH1A3-AS1, NFKBIA, LINC00629, GRPEL2,
ALOXE3, ZNF778, LOC124901990, FBXW11, AIDA, STK36, NT5DC1, DNASE2, FAM76A, ENSG00000234279, GK5, AC109495.1, DNAJC7, SARM1, ENSG00000279029, ENSG00000280607, TMEM120A, ADGRG6, DCUN1D4, ZNF800, GPAT4, SEMA3C, SAYSD1, HJURP, ENSG00000252200,
BORCS7, ENSG00000254635, TOB1-AS1, FAM86B1, PBK, SNHG21, SNHG10, ZNF507, RPL32P3, IGF1R, OTUD7A, FAM174A-DT, TTC5, SCAMP1-AS1, ASF1B, GGCTP1, NME3, NLK, KCTD21, DHRS4L2, DNAJC16, ANKRD65, RDM1, ARL6IP5, C1RL,
ENSG00000268858, THAP2, ENSG00000244265, RNF7, AFF4, BCAN-AS2, TTC9-DT, USP8, AC023509.3, PPFIA3, BRME1, ELMO3, EPM2A, ENSG00000270761, SMC5, KPNB1, VCPIP1, DCAF10, TTC9, METTL2B, RAB25, GTF3C3, LYPD3, MAP3K21, GFM1,
FANCD2, FAM169A, ENSG00000260669, TYK2, UQCRC1, RBBP6, NME9, TNIP1, NREP, CAMTA2, GPX4, ZNF48, FO704657.1, SNHG3, FNIP1, TANGO6, ENSG00000228274, PIWIL1, APH1A, TMEM41A, CEP89, DACT1, ENSG00000256966, RNU6-362P, LHX1,
POLR1B, SNAP23, LINC03016, ENSG00000254854, NT5C3A, NDUFV3, KDM7A, FYN, CIT, EIF2B4, CASS4, CD101-AS1, TFB1M, PALD1, KRT7-AS, RNF213-AS1, POGLUT2, ENSG00000267952, LPAR5, LINC00856, HINT2, ARMC6, PPP2CB, POLR1C, AL596094.1,
MAP2K5, MIA3, ATF5, ATP5PO, PI4KA, LINC02756, ZNF45, SEH1L, SP140L, TSEN54, HLA-DPB1, SRGAP2, ADAT1, MARF1, YBX2, PITX1-AS1, ITGAV, DCTN5, MTNAP1, NKAPP1, NFE2L1-DT, LYSMD3, SS18L2, SLC39A14, RFC5,
CFAP298-TCP10L, TMEM52, CDON, ENSG00000232874, FGFR1OP2, CAT, SUPT6H, RSRC1, ENSG00000186854, CNEP1R1, TBC1D4, REST, AUH, RNF214, TUBE1, ATG14, SMARCAD1, ENSG00000230385, PTCD2, PRDX2, RPS15, CENATAC, AP000347.2, KPNA3, CDC25C,
MAPK6-DT, RRAGB, RAB18, SMG8, IRF2BP2, ISOC2, ARF6, TOMM7, TRAM2-AS1, GSAP, ENSG00000280266, ECE2, OAT, VPS35L, USP11, CHCHD5, SLC4A8, NDUFV2-AS1, SEMA3F, RASGRP3, SNHG32, CCNA2, ENSG00000279243, HDAC2, DBR1,
MYO9B, GRAMD2B, CRYGN, PDCL3, ESRRA, ENSG00000255234, OSBPL9, LINC01315, GPAM, OR2V2, LGALSL, SNAP25-AS1, DNAJA4-DT, ACY3, ZDHHC17, OTUB1, NAIF1, FOXK2, SKA2, KAZN, NHLRC3, ASNS, ADORA1, UBE2L3, ENSG00000170919,
LEPROTL1, EIF2S1, DMRT2, GPX2, ENSG00000253320, PLPBP, ENSG00000238287, VSTM2L, NLRP1, CERS5, RABGEF1, MINDY3, RHOV, DOT1L, TRMT1, RBM12B-DT, DDR1, ENSG00000225931, AC124067.4, RFESD, LINC02410, OSGIN2, PPP4R3A, TMEM231, CFAP206,
EOMES, COX6B2, WIPF2, HEMK2, FGGY, LINGO1, ENSG00000255432, ESRP2, COL6A3, HMGCL, TRPM7, ENSG00000242073, FAM174C, RBM41, ECHDC2, KIAA1586, ENTPD3-AS1, ENSG00000262481, CAPN10, TPX2, ENSG00000269038, RNVU1-3, TGFB3, ZYX, GAB2,
RAB23, POLE4, PSKH1, BRPF1, SOAT1, MSH3, TTC9C, TMEM25, SEC61B, GUCD1, PLAAT3, TMEM9B, ANO8, ENSG00000268061, ENSG00000255823, FHL2, PDHX, SYBU, MINCR, MAPKAPK5, KCTD2, AGAP2-AS1, NR2C1, ATCAY, XIAP,
SMURF1, ACTR5, NFE2, PNPLA1, METTL26, METAP2, TMEM209, THTPA, TRAPPC2L, LRRC8B, EP400P1, UBE2R2-AS1, VWDE, MIR4740, SERINC4, TRPT1, ZBTB3, ST13, SNF8, CIDEC, AC125494.1, LMBRD2, HPS4, MUS81, GPATCH11,
CTSD, GPAA1, ENSG00000223797, ZNF845, ENSG00000260007, RAB3IP-DT, AL160411.1, SCAPER, ENSG00000273345, RNF139-DT, MST1, LAMTOR5, BIRC5, LAMTOR3, TXN2, PALB2, ARID3A, CWC25, PAPOLA, LMO3, SERGEF, GTPBP1, FCHSD1, ENSG00000280138, TOM1,
NACA4P, UBQLN2, AC040914.1, SNX10-AS1, NOP35P1, DNAH2, MYL6B, LINC02028, IL6R, ENSG00000255921, ENSG00000100101, DNAJA1, RRN3, EMG1-1, DNAJB11, TBCA, ENSG00000235944, TM9SF1, ACBD3, IKZF5, REX1BD, KIF21A, BOLA1, CSKMT, CEP170B,
AL022323.2, CCDC192, NELFB, TMEM39A, ENSG00000228437, ANKS3, PCMT1, STK31, HNRNPA3, NUP155, NICN1, AL138995.1, CHRNB1, TEDC2, ICE1, TSSC4, MIR4999, ZNF212, RNF187, ZNF704, ENSG00000275834, ZRANB2-DT, ENSG00000260742, TBPL1, SLC46A1,
ENSG00000244627, AC023794.6, THYN1, GPR3, LONP1, ZNF774, PPP1R2, ITGB4, MECOM, ENSG00000267265, PPM1D, MT1G, TYW2, FOXD1, MIR378A, RIN1, AP3B2, LINC02889, KLHL35, ZNF581, SPATA4, FOXQ1, NOL9, PPP2R3A, ZNF646,
ZNF593, MIR759, STAG3L4, AC097358.2, DNAJB4, SLC25A28, ZER1, PTBP1, PELO, NXPE3, KIAA0319, KANSL1L, ARRDC4, ENSG00000263020, DOCK6, TMEM17, PAX9, GARNL3, ZNF674, PIGBOS1, CHMP3, SRSF4, RPS6KC1, GGCX, ENSG00000273432,
PIH1D1, CT62, ENSG00000260519, RPL36, ENSG00000267228, LOC100506235, H2AC25, AP001432.1, ENSG00000158747, MIR7-3HG, DTX4, AL162231.2, GIGYF2, PGLS, RFT1, ENSG00000259699, HDIP1, CRLF3, GNPTAB, RNA5SP378, ENSG00000272617, STXBP4, GNA13, PPM1N, MRPS23,
FBXO21, CD2BP2, PGLS-DT, UBXN7, CDIPT, HMCN2, HIVEP1, ENSG00000235645, MRTO4, RDH14, SUCLG1, PSME3, TRIM4, MPND, APEH, KCNH3, ZNF691, ZNF37A, CDKN1B, DMTF1, LIPT1, RAB5A, SPATA41, ZNF672, DCUN1D3,
ENSG00000168852, TDG, ACSF2, CD81, METTL14, LNCTAM34A, ACTR1B, MBNL1-AS1, PLAUR, PDE8A, PITPNM2, ENSG00000274798, CDH1, AMBRA1, CTB-30L5.1, CEP44, CXXC4, CDKN2A, MSANTD4, AL122023.1, ERICH6, CD63, CENPI, UGCG, RNASEK-C17orf49,
ULK4, AC005786.2, FCHO1, SCN8A, DHTKD1, CHRNB2, MAPK1IP1L, EGFR, LILRB3, RPA1, C19orf33, SNX4, SMAD7, PHPT1, CENPS, AC100778.2, ZNF174, MERTK, AC011498.1, ENSG00000279865, SECTM1, CDA, NSD1, YIPF6, SLC16A14,
UBE2D4, APMAP, BRD8, ENSG00000239911, RAB43, STEAP1, DNAL1, AC111152.2, ARIH2, OPRL1, SETDB1, USE1, BICRAL, BBS9, CCT3, HINFP, CTH, PTCD1, ZNF225-AS1, PSMD4, AC008764.6, ENSG00000236420, ZNF599, GORAB, ENSG00000269921,
TCF7L2, PRMT9, TUBB, ENSG00000124593, SRA1, AJUBA, ENSG00000271714, KLF16, ANKFY1, ENSG00000224311, OXSM, RN7SL181P, ENSG00000258457, TRMT6, NAT10, TOMM40, SCFD1, H3C9P, MRPL20-AS1, NPAS1, ENSG00000262879, SOWAHC, AC108134.2, CES2, Z93241.1,
TNFAIP8, TMEM229B, IDH3A, ACTG1, PITPNM1, AC078929.1, MIR548AW, TOR3A, ATP5MG, AP2S1, ENSG00000261242, AAR2, FKBP15, C11orf21, INTS9, GRK1, RASD2, SKIL, BBC3, WDR35, HOXD1, CACNA2D4, DPH6, RHOD, POMT2,
DNAH6, PRELID2, OAZ2, ARL2-SNX15, TCERG1, WDR93, ENSG00000279407, TSR2, VPS33B-DT, FBXL3, AP001267.2, EIF5A2, CCDC90B, AC068418.1, CLU, ERMN, CLN5, ILF2, HTT-AS, ZNF138, NUTF2, AC114956.1, FOSL2, ETAA1, ARHGAP25,
PEX26, PLD1, CLDN12, ZCCHC4, DUSP10, NCSTN, MIER1, PPRC1, AQR, HMGA2, B4GALT7, KDM5D, FAM234A, SLC2A1-DT, SCARNA2, PPARA, HSD17B4, ENSG00000279140, NDUFA3, TMEM87B, C1orf53, BBOF1, MRNIP-DT, STYX, RSF1,
GINS3, AL356652.1, ENSG00000276067, TNFRSF19, TM4SF20, PPP1R14B-AS1, NSD2, SPAG5, ALMS1, IYD, ENSG00000115239, FAM110A, TM4SF4, PLEKHA5, AC026202.3, LINC00933, DPH3, INPP1, ARF3, PIMREG, RPN2, TSNAXIP1, ENSG00000233058, TXNDC11, PNO1,
ODAD4, PRIM1, CEACAM1, SNX27, COPS4, ACCS, PPP2R2C, DCAF1, YDJC, SNX5, TBC1D17, RBM6, CA13, P4HTM, ALG2, HINT3, NT5C2, MED30, TNFAIP1, AL163953.1, AL355001.2, ATP8B3, SLC39A9, ENSG00000219993, NKAP,
NSG2, MTTP, CFAP61, RPGRIP1L, BCL2L12, ENSG00000283117, ARL14EP, ICA1L, BIVM, ABHD12, NUDT17, ATP5MC1, LZTR1, GCSAML, C3orf38, GID8, POFUT3, ZNF780B, ENSG00000213888, ALKBH6, PGM2L1, BMERB1, LCDR, LCMT1, NSMCE1-DT,
SQLE, ENSG00000260101, TDRD3, SGK2, MOB4, FUNDC2, AC124319.1, THBS1, PPP2R3C, TEX9, CSRP2, FAM32A, CLASP2, TMEM169, EHBP1L1, CDIPTOSP, NUTM1, LONRF3, CREM, SPINT1, SEC23IP, PRKDC, INTS8, MITD1, TTC14,
GTF2A1, LOC645967, SPRING1, ADAM11, ENSG00000259275, NOP2, LOC101927572, ENSG00000264488, CCL15, MICAL1, ERICH1, DDX21, NANS, ZNF34, PCGF2, IDH2, ENSG00000227014, CCDC97, STX12, USP2-AS1, AC243967.3, L3MBTL2, PRPF3, GIPC2, LINC00513,
PDE3A, SCP2, ALG5, ZNHIT3, PRKD3-DT, FADD, CSTF2, RPL27, ALG11, HDAC8, PPP1R35, AC009511.2, RPF2, SETD3, LCORL, KDM3A, IPO9-AS1, BCAP29, GNL2, API5, ZNF426, SLC38A4-AS1, PLPP1, FBXL9P, KRT15,
TRAJ7, PDIA4, PRR14, SYDE2, LNCATV, LAMC2, IQGAP1, CDS2, SOCS3, MARCHF7, YWHAE, STK17B, LOC122526780, ME3, PRC1, KCTD7, SNORD55, GEMIN6, SELENOOLP, DYNC2I2, IRAG1-AS1, DNTTIP1, ANK1, CCS, GSEC,
CFAP96, MIX23, TRIM37, DVL2, C10orf95-AS1, TCTA, DLEU2, RPL19, ATG9A, SCAMP2, CDC73, COL6A1, CALM2, RNVU1-21, LITAF, FAM149B1, FZD5, VAC14, RAB11FIP4, RALGAPB, TESK1, ENSG00000198106, HNF1A, PPP6R3, NDUFAF6,
SLC25A5-AS1, MIR3646, IFT46, UBQLN1-AS1, SATB2-AS1, ATP10B, KLHDC4, ADAMTSL5, AC100793.2, SEPTIN1, AL592071.1, MARVELD1, RRP8, CDKN1A, ARPC5L, KIAA0753, ENSG00000230500, SNRPB, TBC1D9, PTK2B, OSGIN1, MIR4515, PCCA, NUDT4, BECN1,
FHAD1, GALK2, HAGHL, PLCB2, SMIM30, MAGED2, CACNB3, HUS1, RNPC3, CPM, DISC1, YJU2B, TIMM23, MOAP1, ENSG00000258311, PMS1, ZNRF2, MAD1L1, BTNL9, AKTIP, NPRL3, STK26, COXFA4L2, CAPG, BARHL1,
RNF39, GPKOW, TSHZ1, LINC01503, GAB1, ALPL, ENSG00000220804, SERINC2, GLA, AL139412.1, BHLHE41, ZC3HC1, ENSG00000275294, HACL2, NEMF, TOMM40L, METTL3, SEPTIN9, BLTP1, B4GAT1-DT, IRF6, TOP2A, ADRA2A, LOC105370921, LOC102723834,
LRRC3-DT, PPM1J, LTA4H, LRRC23, POLD2, LRRN4, TOLLIP, RPL41, SLITRK3, AP001266.1, ERGIC2, SLC67A2, DIP2C, RREB1, ENSG00000251015, CNKSR1, TBC1D30, CHD6, HAUS4, WAC, TMEM205, SPATS2L, ABHD11, MTG2, B4GAT1,
ARHGAP28, ENSG00000248846, CEMIP2, DKFZP434A062, GDF15, SLC25A3, SLC52A3, ENSG00000228015, GRK6, AC100778.3, SEMA4G, PHLDA3, MBNL1, LAG3, RETREG1, ZWILCH, SVOP, KLF15, TPMT, TMEM145, EPOP, AC099811.5, SYT7, STRN, ETV3,
ENSG00000261304, MIR3181, THOC5, RAD52, AP001972.4, AC012306.2, APLF, AL031432.3, MRM1, CMBL, IGFL2, UBE2H, ABR, ARPC5, MFSD12, RAB11B-AS1, CCDC71L, AC064801.1, ENSG00000237298, KRT7, TAF1D, MIR4645, RHOA, CBLB, AC005606.2,
KAT6A, GPR137C, DDX19A-DT, PLAGL2, MAGI1-IT1, CNN1, PARP15, C12orf43, ERCC8, LARS2, ARRB2, BBLN, DENND1B, ACVR1, SLCO5A1-AS1, SCAANT1, ALG14, WBP1, DPY19L4, ZNF510, HACD2, LINC02168, AL109976.1, ENSG00000227910, ZNF484,
FRYL, TMEM126A, SIDT1, ENSG00000256206, PEX13, ENSG00000169084, C1orf174, NGEF, CANX, ZNF787, DYNLT2B, RPL11, ENSG00000259775, AC244250.1, TXLNA, HECW2-AS1, YWHAG, ENSG00000226133, ABHD14A, ZNF107, ELF3, ENSG00000276805, SRSF2, VPS53, OSER1,
RPL18, CHUK, RHBG, MICB, ERCC6L2-AS1, ENSG00000272195, KANSL1-AS1, C19orf38, IQCH, MED19, RBIS, SERBP1, CPEB4, LOC124904642, BAZ1A-AS1, ING1, HEMGN, ENSG00000188185, POLR1F, MRPS18C, C1RL-AS1, PAXIP1, ZNF232-AS1, ARHGAP5, AL020996.1,
ENSG00000272994, GSTM4, DHX57, ANKRD10, AC005614.1, AK4, NRBP1, COMMD5, AC133552.5, TM4SF19-AS1, SRRT, GSTP1, ENSG00000225675, ZNF425, MAP3K13, CBX1, SLC19A2, QDPR, DACT3-AS1, CEP104, LSM5, HCG15, GPAT3, CTDSP1, PITPNC1,
C2CD5, TIPARP, NID2, RPS8, ENSG00000263293, KAT5, AC016586.1, AC010319.3, SIRT3, MIR22HG, NDUFAF7, ARPIN, POLR2C, TNKS2, SWT1, AHSA2P, TMEM11-DT, SELENOH, ENSG00000272762, ENSG00000156273, THRB, C16orf46, PHAF1, TANC1, ENSG00000246334,
RPS2, VPS50, LFNG, MSLN, SLIRP-OT1, PPP1R3E, BZW2, PPP4R3B-DT, ENSG00000261202, CDCA7, ST20, RAB6A, TEF, EEF1D, ACTR10, ATG4D, HERPUD2-AS1, TARBP2, GATB, AC006435.1, NLRC5, VLDLR-AS1, PYM1, CCNG2, AP000431.2,
COQ5, DPYSL2, GNA12, AC145285.3, NDUFB3, ENSG00000218586, ENSG00000248275, TP53INP2, NUDT16, UQCRFS1-DT, ATAD1, PRPH, SNORD45C, NFE2L2, AFG3L2, ELMOD2, ALAD, LINC02980, ISM1, NOX5, CXCL17, EID2, ZKSCAN3, ATPSCKMT, ACTMAP,
SCAMP4, RPL26, SLC9A1, ECHDC1, CNN2, ENSG00000227110, MIR1249, TCEA2, AC015802.4, ENSG00000250349, RFWD3, ATP6V1C1, NPC1, POLL, OSBPL10, ARNT2-DT, SPRED1, DYRK4, DPM2, ZKSCAN2, AC087623.2, MIR1284, ZNF56P, TTC39C-AS1, AC103952.1,
DNTTIP2, TRPM6, EIF3E, P4HB, CEBPG, MMUT, TRIP4, TYW1B, TXNDC12, CHCHD3, TRIM15, AGPAT1, CLP1, NADK, BUD13-DT, PI4K2A, MAP2K4P1, ENSG00000258689, LRRC28, TFEB, TSNAX, SORBS1, COL4A2-AS1, GCC1, NUCKS1,
ENSG00000259595, FNDC3A, PAXBP1, TMSB10, CNGB1, RN7SL832P, AMIGO2, MTRES1, NRDE2, CASTOR3P, ZNF26, KCNAB2, ENSG00000238755, POLB, POU3F1, GMEB1, LINC01623, ZNF263, ENSG00000270269, ENSG00000272556, SRPK2, TSTD2, HOXA-AS3, ZBTB14, FAM86B3P,
STK11IP, TMEM30A-DT, CHRNB4, CNOT8, ENSG00000235586, TRMT5, PAOX, NKX3-2, ENSG00000231566, SEC11A, BCL2L2-PABPN1, TP53RK, STIL, ZNF276, IFT88, DHX33, CDK5RAP1, KCNK6, SNORD25, LINC02777, SNRPG, AC019131.1, SLC10A7, DEGS1, STAT1,
SETD9, ENSG00000281010, LINC03057, TXNDC15, ENSG00000267179, AC034102.3, AGPS, UBE2Z, TMEM161B-DT, OBSL1, STUB1, AL391069.3, EIF2S3, MYO19, RNU6-1236P, SAP30-DT, GEMIN7, VEZT, GDPGP1, GHR, IFT38, ENSG00000236677, PRR14L, ENSG00000261431, GFM2,
C1orf210, FLYWCH1, CARS2, CRYM, NIBAN2, MIR320A, RAD51B, PFN1, AC005486.1, TAF6L, PACC1, OAS1, ENSG00000238166, ANKRD19P, NDUFA2, GAN, DYRK3, XAB2, AL139288.1, MIRLET7I, ABCA11P, ZNF497, AK9, RBM45, USP24,
GLTPD2, POLR1HASP, QTRT1, RAB3IP, CORO7, OGT, METTL15, STXBP1, ENSG00000279852, SNAP29, E4F1, IDI1, ENSG00000259265, KDM6B, SP100, HMGN1, ENSG00000273340, YWHAB, ZNF12, SRGAP3, ARID1B, NME2, CCDC122, STRIP1, SPRED2,
ENSG00000105793, ZC3H12A, MAFTRR, MDM2, DUS2, CYRIB, SHROOM3, PGPEP1, AC022164.1, AL590385.1, HNRNPLL, PRKAB1, DYRK1A, SNX3, WIPI1, COQ7-DT, DCPS, PCGF6, SART1, FUNDC1, CCDC162P, TOGARAM2, NDUFS7, ZDHHC3, ENSG00000232504,
RCBTB1, ANKLE2, CARHSP1-DT, ARMC5, ABCB7, CTNNB1, DERL2, NEDD8-MDP1, KIF1C, PDCD10, HTR7P1, ABT1, CXCL1, FBXL19, ENSG00000179038, CACNB1, ENSG00000262304, EXOSC1, FBXO3, POLR1H, ZBTB4, RIF1, ENSG00000229511, TBC1D19, SMC2,
RNU6-919P, ENSG00000272677, MIR7845, AP2B1, LINC00540, H4C4, DFFB, TASOR2, CNOT12, EVI2B, MIDEAS, RAD23B, SLC35A5, ENSG00000203761, RAB37, SWSAP1, PON2, HPS3, MIR8059, RWDD4, ANKHD1-DT, ZNF865, SNORD115-3, ENSG00000227775, ZNF721,
SINHCAF, RUVBL2, ZNF248, RECQL5, NUPR1, ENSG00000231711, MIR5700, AC004594.1, DCLRE1C, RIPOR3-AS1, ENSG00000279453, AC025287.2, MFN2, SARAF, RSPH4A, MYO10, ABLIM2, LOC124901619, UCHL3, NUB1, NDUFB10, SAXO5, USP2, ZNF408, RELL1,
PRDM8, RBM12, DBP, ZNF211, QRICH1, CPEB2, BLOC1S2, PATL2, LINC02226, ZNF274, DLG4, RANGAP1, SLC9A6, ENSG00000258465, CHRAC1, SYDE1, ARHGAP21, NLGN2, EXOG, AC032011.1, NOP9, LRRC3, DUSP22, PAFAH1B3, ENSG00000260806,
LINC01806, GABRB2, ENSG00000255513, MYO6, CCNB1IP1, P2RY1, SAPCD2, NUDC, ATP6V1G2-DDX39B, PPP1R3D, NCOA2, TMEM125, DUSP4, COLCA1, ATP6V0D1-DT, GNAQ, NUP58, SNORA78, PPP1R12B, TYMS, DOCK9, ENSG00000111780, AP4M1, SLC26A11, RNU5B-1,
LINC00667, TTC6, KCNIP2, SCAMP5, RPL17, SLC25A6, CFAP58-DT, PRPF38A, ZSWIM3, CYP2R1, KIRREL1, AC110285.6, ZNF500, ENSG00000205361, ALDH3A1, RPP40, CRTC1, ENSG00000231304, AAGAB, MKRN2, SSH2, AC012560.1, CMC2, DARS2, MAT2B,
C11orf65, TAB1, ENSG00000249345, MLEC, NAA38, FBXO16, DPH5-DT, HLA-F, THNSL1, GOLGA5, UBE2E3, BCL11A, ATG5, ZC3H14, TRNAU1AP, LOC101929609, BICDL2, WDR27, AL160408.2, WDR7, CTTNBP2, MOV10, ENSG00000273654, FAM114A2, DIS3,
RPAP2, PHGR1, HIPK2, VPS41, USP3, NDUFS8, YTHDC1, CKLF, WWP1, RMP24P1, AMIGO1, COG3, STAM-DT, CDC42BPA, DENND4C, ATP6V1G2, MCM3AP, RFX3, SERF2, APBB3, RAB26, ADCY3, LDLR, SMARCD1, PFDN6,
KCTD3, RPL7AP12, GPR108, ENSG00000233806, SRP72, ARHGEF17, MEA1, NT5M, GPR35, LY75, FRA10AC1, ALDH18A1, GPRC5C, DFFA, TBC1D2, CCNK, ACOT7, AC003991.1, PARN, CHIC1, PLEKHH3, COL16A1, COMMD2, ADGRL1, ZNF445,
NAB2, ZNF516, RNVU1-31, SNORD15A, LRRC8E, FTO, LRRC41, NQO2, DPM3, SCN3A, ZNF554, ENSG00000272741, DNAJC25-GNG10, AC005342.1, LIN37, EGLN2, NRSN2, CASP2, CPSF4, SLC25A25, GRM8, ANKRD9, ZNF251, ACTR6, N4BP2L1,
ST6GALNAC3, ARHGEF38, HK1, UBE2B, ATG16L1, ATG9B, MADD, ATXN1, MGST2, ENSG00000279962, FDXACB1, MDC1, PPP3CA, RHBDD1, LINC01366, TMEM208, DHX29, RBBP5, GABPB2, ZNF230, YOD1, AC006116.6, EMG1, LOC105369728, PRP4K,
MCM3, BRD2, TLE5, NOP10, SPA17, PRPF39-DT, SKP2, ENSG00000273025, GALNT12, AP4B1, KLHL17, UBQLN4, H3-3B, CCND2, SUGT1P3, BRD10, USP31, UNC13D, ENSG00000228288, SVIP, CWC15, C14orf93, ENSG00000241146, PRKCG, LOXL4,
LINC02953, AC008403.3, PRKCSH, APOBEC1, ELFN1-AS1, OCIAD1, AC091564.2, ENSG00000229970, MTARC2, CDK5R2, SUN1, ZNF37BP, SLC38A7, RNF31, OAZ1, GNAI1, ZCCHC24, PRR7, BSG, COG1, JUNB, LINC00467, SNAPC3, GNAL, ARID4B,
PACRG, ZNF589, MFF-DT, BICDL1, SBF2-AS1, PIK3R4, DLST, ZNF92, ZNF764, OSCAR, SMIM7, TESK2, CCDC121, MIR4320, GTF2F2, ENSG00000213204, AC009570.1, DCLRE1B, ENSG00000235084, ZNF670-ZNF695, LRIG3, ENSG00000272645, AC006449.2, ENSG00000279306, ZNHIT2,
PMEL, SMAGP, ENSG00000255992, DDX55, RNGTT, EFNA4, AC016831.1, PPEF1, ARL16, SPG11, TEDC1, RNU6-481P, NDUFAF5, WDR19, ENSG00000236643, A2ML1, ENSG00000279259, MRFAP1L2, SPHK1, USF3, PIGN, GALT, FHIP1A, AC018730.1, AL691403.2,
UGDH-AS1, AHNAK, AC026785.3, PLAA, XPO6, WDR62, CPVL, ZNF526, MTBP, AC121757.1, SMTN, MAML3, PDHB, TTLL9, OLMALINC, NFS1, ZNF383, ENSG00000230212, MAP4K3-DT, GRB7, ZNF8-ERVK3-1, SUB1, KAT2B, SNRPF, ENSG00000256035,
HSPA9, SHC4, CNNM2, ACOX2, NECTIN3, RRP12, MAP7, AL009181.1, PDK1, UGP2, ORC1, ADPRM, DNAAF4, MAPK1, KDM1A, BCLAF1, ARMH3, AL355112.1, CYB5D1, FAM185A, ENSG00000254860, ENSG00000185168, BPNT1, SERTAD3-AS1, GCA,
RTCA, CRELD1, RSPH3, DMXL2, AL353708.3, NIP7, DHX30, HIPK1-AS1, KIN, AC008443.4, RIGI, CLK3, DIABLO, TMEM134, LTBR, KLC2, ATP9B, F2RL1, ENSG00000235013, SUPV3L1, IKBKB, CSTPP1, KXD1, CBX8, TLCD2,
MRPS18B, PER1, SLC7A8, CCDC88C, SAP30L, CSNK1G2, SCG3, AL360182.2, SPEG, MARK2, MTHFD2L, ZNF302, MAML2, ENSG00000213778, BLTP3A, FBXO5, FAM47E, USP18, MRPL42, PTP4A2, AP3S2, TTC22, BTBD10, HMGB2, PHKG2,
DYNC1I2, KIAA1191, GDAP2, CELF6, ESAM, FEZF1, LOC124904890, TRIM52, ACAT2, E2F2, LRRC49, LINGO1-AS2, SEC61G-DT, BCL7C, IQGAP2, R3HDML-AS1, FAHD1, IKZF2, GRK4, AL357078.1, UBC, ENSG00000247199, EIF6, PPP1R21, SLC4A11,
CAPZA2, CEP250, MMS22L, NFKB2, ENSG00000223473, RGMB, RNF207, NHP2, BRF1, RNF170, SGK3, PRICKLE1, CFAP70, CEP152, JADE2, COX5B, NDUFS2, LINC02709, USP53, PPHLN1, LDLRAD2, SNORD58B, NDUFAB1, CEP290, PPFIA1,
EIF4H, DDIT4-AS1, PTGES3L, USP38-DT, FADS1, ENSG00000260927, POLD4, TONSL, AC004241.4, ENSG00000245526, ZNF200, SOCS7, ENSG00000226330, HSPA4, ALG13, U47924.2, SPOPL, LINC00910, STX16, SSR2, RMND1, FGD3, BTN2A1, SKAP2, KRTAP5-5,
UBE2V2, TNFSF15, LINC03015, PNRC1, TRIP12, STARD13, IFI30, SLC35A1, VTA1, CYP39A1, LINC01732, RPL4, CCT6A, LRIG3-DT, SPTLC3, CLCN2, ADCK1, ZNF670, SNHG28, GPX1, RASGEF1B, SNX19, ZBED8, ENSG00000279840, TCTN3,
NIBAN1, SNX2, ENSG00000267110, AL356859.1, SLC30A6-DT, ENSG00000254692, ITPR1, KIF23, C10orf88, FANCM, WBP4, MIR1915HG, PPP1R1B, FBXO22, LEPR, TINAGL1, ENSG00000273596, RHBDF2, SLC60A1, KBTBD8, CASC3, MIS18BP1, ENTPD4, PECR, RHOQ,
ATF7-NPFF, TCEAL1, HSD11B1L, RAD54L, GLUD1P2, P2RY6, CDKAL1, TNRC6B, SFXN4, GUK1, RHOC, STK32C, CSK, NFIA, LMBR1, BRCA1, ENTR1, POU2F1, CRPPA, BMS1, TP53BP1, AL121820.2, PDK4, CHMP1A, C12orf60,
NOL12, MTERF2, CDH23, FGFBP3, RNU4-86P, MPP2, PATZ1, SCAF1, TIMM50, PRKN, GPNMB, RNU6-450P, UBE2I, TBC1D8, RYR3, TRAK1, AL355073.1, RBM27-POU4F3, CGGBP1, RBKS, CHDH, AC103702.1, ID1, SPATA17, TJP3,
ENSG00000283321, CDKL3, B3GALT9, PRKRIP1, CEP63, ADSS2, ERI1, EPG5, DCTN4, PSMG2, BATF, RPN1, GPR157, ENSG00000253125, PSMD6, AC090607.5, PEG10, DCPH1, EOLA1, C6orf52, PLEKHM1, POM121, KCNQ1OT1, DPY30, SYNCRIP,
LOC124903670, CYREN, LIN9, PELI2, DHX9, TMEM183A, OMA1, MIOS, SEPTIN9-DT, KCNIP3, TMEM116, BTBD7, RNF19A, AC068473.5, SUMO2P15, SCAMP1, DIMT1, EME1, DNAJB13, HERPUD2, ENSG00000271784, PTDSS1, PRR3, SPRY1, ZBTB35,
TMC5-AS1, MIR3124, ATP5F1D, AC005546.1, SLC1A5, EIF3B, CAPN8, TRIDDENT, EPC2, VIRMA-DT, SRPRA, PELP1, ENSG00000271538, ABTB1, CFAP95, AL138831.1, ADGRF4, ZNF892, RPSA, LTBP3, AC007881.3, INTS2, AC138207.4, AC087623.3, R3HDM4,
FXYD5, ENSG00000167807, GEMIN4, GPN3, ZNF3, ENSG00000226944, RAD51AP1, ENSG00000259404, SLC25A36, SNORA21, ENSG00000239969, NRBF2, SEM1, MRPL12, BCRP2, DISP2, LGR6, GLIPR1L2, POLR3C, PLK1, RPGR, LMO4, NOP14, POT1, PEX5,
SSU72, PLA2G6, MAP4K5, ENSG00000265008, SIAH1, AC084809.1, LMTK3, COPG1, GRK3, NBEAL1, RAB3D, ATP1A3, RBM22, MTOR, CDC42SE1, KIF1B, LMO7, PTPRG, SIRT4, LZTFL1, ZBTB8B, PGM1, CSTF3, UBIAD1, TMEM128,
GOLGB1, POU2F2, HNRNPH3, RMI1, RNU6-1301P, ENSG00000282988, IKBIP, RPIA, THAP9, LRRC31, ENSG00000244239, S100A10, NR1H3, UNC119B, DTWD1, ADAMTS19, ENSG00000258101, ZSWIM4, CACYBP, ZBTB10, DCAF8, LINC01270, SH2D1B, KMT5A, RBM26-AS1,
ACVR1C, ARHGDIG, PEX14, RRAGA, NBDY, STRA6, METTL23, CYP2B6, FCER2, BLOC1S3, VPS37A, ZC2HC1A, ZNF771, LHPP, ENSG00000280032, PKIG, ZNF266, ENSG00000244619, ABHD3, GSE1, DR1, ADCK2, CDC25A, AL121790.2, SELPLG,
RABGAP1, FBN3, TRAF3IP2-AS1, SGMS1, DNAJB1, ALAS1, AHCTF1, AC010201.1, EML2, FAM117A, FAM86GP, ALOX5, LAMP1, DAAM1, ENSG00000234350, ARHGEF2, ERMAP, RUNDC1, ZCRB1, ADGRA3, FRS2, CXCR4, AFG1L, PTTG1, TM7SF2,
DDX3X, MIR7-3, SLC22A7, ARL13B, LSM8, CRYZ, ENSG00000279744, CREB1, MCM10, RPL28, HM13, ITPKC, IFT57, TBC1D5, CMAHP, CCM2, FAM162A, ISG15, PHF23, NSMCE3, XPNPEP3, DHX8, CHN2, BRWD3, TIMM17B,
PSMB9, CFAP58, KHDRBS1, TIMM9, AL158817.1, ELANE, UGT2B7, DUT, LOC105374041, PCNX1, G3BP1, ANKHD1, AC133550.3, AC064836.3, SHPK, PIAS1, CYCS, RAB2A, BMF, ZNF711, MAP3K3, HID1, TMOD3, ERBB3, LYPD5,
ISY1, CFL1, KAZALD1-DT, AC022201.2, TRMT61B, RAB13, PPP1CC, SNTA1, FBXW8, NAGA, TOMM20L, PHYKPL, NDUFA6, BTG1, GIN1, PHB2, ENSG00000233509, HCG25, TMEM200B, KLHDC8B, EPC1, TSEN34, NSRP1, TPI1P2, AC139530.1

Factor: ZNF83 (zinc finger protein 83)
